# Creutzfeldt-Jakob disease

Organism: Homo sapiens
Source: Enrichr library Rare Diseases AutoRIF ARCHS4 Predictions
Set type: genes associated with a disease
Resource: https://amp.pharm.mssm.edu/geneshot/

Genes (200):
ABCA2, ABCD1, ABHD12, ABR, ACAP3, ACP2, ADGRB2, AGAP3, AGPAT3, AGT, ALDH4A1, ANAPC2, AP1B1, APLP2, APOC1, APOC4-APOC2, APOE, ARF3, ARHGEF10L, ARHGEF11, ARHGEF2, ARL8A, ASGR2, ASPNAT, ATN1,
ATP6AP1, ATP6V0C, ATRN, ATXN7L3, BCL2L2, BRSK1, C1QA, C1QC, C2, C4A, CADM3, CALM3, CAMKK2, CAMTA2, CAPNS1, CD14, CD68, CD81, CDC42BPB, CHMP4B, CLCN7, CLIP2, CLPTM1, CLSTN3, CPLX2,
CSF1R, CTIF, CTSA, CTSB, CTSD, CTSZ, CYP27A1, DAGLA, DCTN1, DLG4, DNAJB2, DNAJC5, DNM1, EPB41L3, EPHX1, FAIM2, FAM168A, FAM20C, FBXL16, FCGRT, GAA, GABBR1, GAS7, GDI1, GIT1,
GJB1, GLUD1, GNAI2, GNB1, GRAMD4, GRIN1, GRINA, GRN, HCN2, ICAM1, IDS, IGSF8, INF2, IQSEC1, ITIH1, ITPK1, KCNC3, KCNJ9, KIAA0513, KIAA0930, LAMP1, LGI3, LMTK1, LRP1, LSS,
LYNX1, MAN2B1, MAP3K10, MAPK8IP1, MAPK8IP3, MAPRE3, MAT1A, MEGF8, MGAT1, MINK1, MTSS2, MTURN, MYO9B, NACC2, NAGLU, NAPA, NCDN, NCS1, NDRG2, NGEF, NINJ1, NPL, NUCB1, OGFR, PACSIN1,
PAH, PC, PDXK, PDZD4, PFKFB3, PHYHIP, PI4KA, PIP5K1C, PLD3, PLEKHB1, PLEKHM2, PLEKHO2, PNPLA6, POR, PPARD, PPP1R12C, PPP1R9B, PPP3R1, PPP6R2, PRKACA, PRKAR1B, PROC, PSAP, RAB35, RAB5C,
RALGDS, RAP1GAP, RASSF4, RP11-295K3.1, RP5-1187M17.10, RUSF1, RXRA, SBF1, SCAF1, SDF4, SDS, SEPTIN5, SIGLEC1, SIRPA, SLC15A3, SLC17A7, SLC22A17, SLC23A2, SLC25A18, SLC25A23, SLC66A2, SLCO2B1, SNCB, SPHK1, SPRYD3,
SPTAN1, SPTBN4, SRC, STAB1, SYN1, TAOK2, TBC1D9B, TEF, TFE3, TGOLN2, THRA, TMBIM1, TMEM127, TMEM63B, TNIP1, TOLLIP, TOM1, TP53INP2, TPCN1, TPP1, TPPP, TTYH3, UPF1, USF2, WBP2
